# pulmonary emphysema

Organism: Xenopus tropicalis
Source: Alliance of Genome Resources disease annotations
Evidence codes: IEA electronic annotation

A chronic obstructive pulmonary disease that is characterized by permanent enlargement of air spaces distal to the terminal bronchioles and the destruction of the alveolar walls.

Associated genes (49):
- alb (albumin): marker via orthology, IEA based on ALB (Hsa)
- bloc1s6 (biogenesis of lysosomal organelles complex-1, subunit 6, pallidin): implicated via orthology, IEA based on Bloc1s6 (Mmu)
- ccr2 (chemokine (C-C motif) receptor 2): marker via orthology, IEA based on CCR5 (Hsa)
- clptm1l (CLPTM1-like): implicated via orthology, IEA based on CLPTM1L (Hsa)
- csf3 (colony stimulating factor 3): implicated via orthology, IEA based on CSF3 (Hsa)
- cst8 (cystatin-C): marker via orthology, IEA based on CST3 (Hsa)
- ctss (cathepsin S): marker via orthology, IEA based on CTSS (Hsa)
- cxcl10 (C-X-C motif chemokine ligand 10): marker via orthology, IEA based on CXCL10 (Hsa)
- cxcl9 (C-X-C motif chemokine ligand 9): marker via orthology, IEA based on CXCL10 (Hsa)
- cxcr3.2 (C-X-C motif chemokine receptor 3 gene 2): marker via orthology, IEA based on CXCR3 (Hsa)
- ednra (endothelin receptor type A): implicated via orthology, IEA based on Ednra (Rno)
- egr1 (early growth response 1): marker via orthology, IEA based on EGR1 (Hsa)
- ephx1 (epoxide hydrolase 1, microsomal (xenobiotic)): implicated via orthology, IEA based on EPHX1 (Hsa)
- fga (fibrinogen alpha chain): marker via orthology, IEA based on Fga (Rno)
- fstl1 (follistatin like 1): implicated via orthology, IEA based on Fstl1 (Mmu)
- fut8 (fucosyltransferase 8 (alpha (1,6) fucosyltransferase)): implicated via orthology, IEA based on Fut8 (Mmu)
- gclc (glutamate-cysteine ligase, catalytic subunit): implicated via orthology, IEA based on Gclc (Rno)
- gstm1 (glutathione S-transferase mu 1): marker via orthology, IEA based on GSTM3 (Hsa) | implicated via orthology, IEA based on GSTM1 (Hsa)
- hdac2 (histone deacetylase 2): marker via orthology, IEA based on Hdac2 (Rno)
- hmox1 (heme oxygenase 1): implicated via orthology, IEA based on HMOX1 (Hsa)
- il18 (interleukin 18 gene 1): marker via orthology, IEA based on Il18 (Rno)
- ins (insulin): implicated via orthology, IEA based on INS (Hsa)
- itgb6 (integrin subunit beta 6): implicated via orthology, IEA based on Itgb6 (Mmu)
- jun (jun proto-oncogene): implicated via orthology, IEA based on Jun (Mmu)
- keap1 (kelch like ECH associated protein 1): marker via orthology, IEA based on KEAP1 (Hsa)
- kl (klotho): implicated via orthology, IEA based on Kl (Mmu)
- LOC100490385 (glutathione S-transferase P 1): implicated via orthology, IEA based on GSTP1 (Hsa)
- LOC100494615 (ovomucoid): marker via orthology, IEA based on SPINK5 (Hsa)
- LOC100496716 (interleukin-18): marker via orthology, IEA based on Il18 (Rno)
- LOC100498318 (cystatin-like): marker via orthology, IEA based on CST3 (Hsa)
- LOC101730710 (glutathione S-transferase P 1): implicated via orthology, IEA based on GSTP1 (Hsa)
- LOC105946059 (epoxide hydrolase 1): implicated via orthology, IEA based on EPHX1 (Hsa)
- mmp1 (matrix metallopeptidase 1): implicated via orthology, IEA based on MMP1 (Hsa)
- mmp2 (matrix metallopeptidase 2): marker via orthology, IEA based on Mmp2 (Rno)
- mmp9.2 (matrix metallopeptidase 9 gene 2): marker via orthology, IEA based on MMP9 (Hsa), Mmp9 (Rno) | implicated via orthology, IEA based on MMP9 (Hsa)
- mus81 (MUS81 structure-specific endonuclease subunit): implicated via orthology, IEA based on Mus81 (Mmu)
- nfe2l2 (NFE2 like bZIP transcription factor 2): marker via orthology, IEA based on NFE2L2 (Hsa)
- nfkbia (NFKB inhibitor alpha): implicated via orthology, IEA based on Nfkbia (Rno)
- nos2 (nitric oxide synthase 2): marker via orthology, IEA based on Nos2 (Rno)
- nqo1 (NAD(P)H dehydrogenase, quinone 1): marker via orthology, IEA based on NQO1 (Hsa)
- prtn3 (proteinase 3): implicated via orthology, IEA based on Elane (Rno)
- ptgs2 (prostaglandin-endoperoxide synthase 2): implicated via orthology, IEA based on Ptgs2 (Rno)
- ptma (prothymosin alpha): implicated via orthology, IEA based on Ptma (Mmu)
- serpina1 (serpin peptidase inhibitor, clade A (alpha-1 antiproteinase, antitrypsin), member 1): implicated via orthology, IEA based on SERPINA1 (Hsa)
- sftpc (surfactant, pulmonary-associated protein C): implicated via orthology, IEA based on SFTPC (Hsa)
- smo (smoothened, frizzled class receptor): implicated via orthology, IEA based on Smo (Mmu)
- smpd3 (sphingomyelin phosphodiesterase 3): marker via orthology, IEA based on SMPD3 (Hsa)
- tgfb1 (transforming growth factor beta 1): implicated via orthology, IEA based on TGFB1 (Hsa)
- XB990108 (cystatin-like): marker via orthology, IEA based on CST3 (Hsa)

Identifier: DOID:9675
Synonyms: Centriacinar Emphysema; centriacinar emphysemas; Centrilobular Emphysema; centrilobular emphysemas; Focal Emphysema; focal emphysemas
Parent terms: is a chronic obstructive pulmonary disease; is a Emphysema
